# hsa-miR-597

Organism: Homo sapiens
Source: Harmonizome dataset TargetScan Predicted Nonconserved microRNA Targets
Set type: microRNA
Association: target gene-microRNA associations predicted using nonconserved miRNA seed sequences
Measurement: association by computational motif search

microRNA 597. microRNAs (miRNAs) are short (20-24 nt) non-coding RNAs that are involved in post-transcriptional regulation of gene expression in multicellular organisms by affecting both the stability and translation of mRNAs. miRNAs are transcribed by RNA polymerase II as part of capped and polyadenylated primary transcripts (pri-miRNAs) that can be either protein-coding or non-coding. The primary transcript is cleaved by the Drosha ribonuclease III enzyme to produce an approximately 70-nt stem-loop precursor miRNA (pre-miRNA), which is further cleaved by the cytoplasmic Dicer ribonuclease to generate the mature miRNA and antisense miRNA star (miRNA*) products. The mature miRNA is incorporated into a RNA-induced silencing complex (RISC), which recognizes target mRNAs through imperfect base pairing with the miRNA and most commonly results in translational inhibition or destabilization of the target mRNA. The RefSeq represents the predicted microRNA stem-loop. [provided by RefSeq, Sep 2009] (NCBI Entrez Gene Database, 693182)

Genes (288):
ADGRG7, SMARCE1, ARHGAP6, EXD2, NCBP3, MOAP1, OBSL1, SHB, CREBZF, FGFR1OP2, CARTPT, JAK1, ADGRE2, SLC18A2, PAG1, BRIP1, BCCIP, MYSM1, OPA3, AMELX, UTY, USP51, NCAM1, PRIM2, MRPL49,
SGPL1, CAPN15, ZNF25, UGT2A3, YWHAQ, DPPA2, TTC8, EPB41L5, C6orf120, ACAA2, POPDC1, ATP1A4, LCK, GPD2, ZNF528, IPO7, VWA5A, HECTD2, SUSD5, PRG4, BOD1L1, MS4A4A, HUNK, ANGPT2, CYP1B1,
SUV39H2, C8orf44, FAM111B, CUZD1, CNDP1, SRPRB, ATP2A1, PRLR, MICAL2, UBE4B, TRPC5, ZNF473, STX7, PDZD2, PELI3, TMTC1, CEPT1, GOT2, HES2, TNFRSF10B, ITPR2, HNRNPH3, HELZ, SH3GLB2, IRF4,
DNASE2, SIAH3, KIAA1210, TRAPPC3, THOC5, GIMAP8, WWC1, MSANTD4, DGKQ, CHRM2, MAN2A2, RUFY2, SLC6A4, YTHDC1, ACP3, IL10, MAPK9, MRFAP1, DIPK2B, TMOD1, PRR3, NPY4R, RMI2, SUPT5H, SFT2D3,
DIP2B, CAPN13, EMP1, FOSL2, XPO7, SMLR1, SLC66A1LP, BMS1, KYAT1, RPL31, TJP2, DNAJB6, FHIP2A, AKR1C2, AKR1C1, TMEM267, ITGB1BP1, OLFML1, SLC6A15, ARFGAP3, TRIM35, MYCBP, ARRDC2, SRPX, DCLK1,
DMAC1, AP5S1, ATCAY, NPHS2, ZMYM2, RSPH4A, RBFA, AJUBA, TRIQK, COA7, ISX, BCAS3, KRI1, MOXD1, KIAA0040, PHF24, SRP72, SCN2A, DCDC2, KIR2DL5B, LCOR, AGA, TLX1, ASRGL1, COTL1,
KLF1, RAB8B, AARS2, CXADR, ZBTB7A, DDB2, KLK2, LDLR, TOX2, FAIM2, FBXO3, ZNF12, CENPP, PCDHGA7, SLAIN1, BCLAF3, NRL, PHKB, ALPK1, NAP1L4, ACP7, PRKX, PER3, PPP1R27, INPP5D,
ZNF500, JPT1, FOXO3, C1QA, RAX2, INHBA, MYO5B, NR3C1, CDHR1, CHST6, GRAMD1C, ATP6V1G2, HABP4, SLCO1A2, ANAPC5, MASP1, KCTD18, SNW1, VSX2, CNOT4, NUP107, DCAF4, SCD, GLP1R, SLCO3A1,
FEV, SYT13, ETV6, EPDR1, NSG2, FIP1L1, PIN4, ZNF436, TRIM32, CIPC, DEF8, RIPPLY3, FUT2, SZT2, LBH, IP6K3, LCP1, GANAB, CCDC178, ADGRF3, ZNF211, ZFY, CYB5R5, ARL14, ABCA9,
TMEM33, EFNA5, MAP7D3, ASB2, ZNF510, SCAF4, TGOLN2, PPP1R3B, ADAM29, LRCH1, NCAM2, LYSMD4, CACNB2, SH3GLB1, NHLH2, ZNF346, GJB7, GRIK1, FHOD3, ADCY1, JADE2, EXOC6, SLC38A3, PLA2G12B, RBM41,
PRKAA1, PIGR, PEX13, IL17RA, BAZ1B, FRMD1, SLC24A4, ZNF704, FUNDC2, CD19, THUMPD3, PACS1, RTL4, NFYB, ARMC1, PKIG, VXN, HOGA1, ATP1B1, PRKAR2A, DFFA, CPLANE2, ABCB11, RBM5, ZNF549,
MOSPD1, MYLK4, CYS1, IL38, CCDC15, ARL10, MSC, GLG1, E2F6, KAZN, NIP7, PKHD1, PLA2G2D

Link: http://www.targetscan.org/cgi-bin/targetscan/vert_70/targetscan.cgi?mirg=hsa-miR-597
